KARPAS-45
Homo sapiens, Harmonizome dataset GDSC Cell Line Gene Expression Profiles

disease: leukemia, T cell (Cell Line Ontology, CLO_0007067)

Set type: cell line
Association: gene-cell line associations by differential expression of gene across cell lines
Measurement: gene expression by microarray

High expression (348):
CEP70, ASF1A, H1-4, ADNP2, CEP57, CDR2, STAG2, YTHDC2, WBP4, TMPO, PPP4R2, PCLAF, RANBP9, CENPC, ZNF426, MSL2, RBM25, MED13L, SEPHS1, LZTFL1, CENPU, BCL7A, ZNF85, RFX7, CYTH2,
ZNF430, VANGL1, ZSCAN32, H2AC17, SMG1, TMEM131L, DNA2, ZNF136, E2F8, PTCRA, H3C12, PPP2R5E, CD8A, CTCF, BRCA2, SP2, KHDRBS1, ARHGAP11A, ZNF280D, SENP6, SH3TC1, ELOVL4, NR2C1, POLQ, CCDC88A,
ZNF292, RFWD3, VIPR2, TTK, FBXO5, RTF1, ZNF273, IKZF1, KCNQ1DN, CD247, CDC45, MGA, DND1, H1-3, MPHOSPH9, NFYA, ARID1A, ZNF266, TFDP2, LSM2, SFPQ, ERH, ANAPC10, DLEU2, ALG9,
NOTCH1, CDK19, ZNF443, YEATS4, BUB1, PHIP, CD2AP, MKRN3, VRK1, CD8B, SRR, KIF11, MBNL1, AR, MCM3, FANCI, KIF15, COMMD3, GPSM2, LYRM2, RAD21, NDST3, OGN, RTCA, CEP43,
ZDHHC17, TCF7, ZNF710, BCLAF1, ZBED4, CCR9, ZNF140, CSNK2B, RNASEH2B, HMGXB4, TRDMT1, DYRK1A, RBM12B, DCK, CCNK, DMTF1, NUP54, SRPK2, CEP83, RWDD1, RAD54L, CASP2, MCUB, APBB1IP, METAP2,
SLC4A4, HDAC4, BMI1, BLM, ZNF665, USP16, BUB1B, TTBK2, CLK4, MLH1, YPEL1, PBRM1, NSD2, LCK, EPHB6, H2AZ1, OSBPL8, TUBGCP3, PPP3CB, BARD1, TYMS, DNAJB14, RFC1, HADH, FAF1,
HIRIP3, DPP8, CENPQ, RB1, DTL, APPL1, NUDT1, TRAT1, NRF1, GNA15, FYB1, IDH2, ZNF117, MGC12488, BCOR, RHBDD3, CCDC14, TUBGCP5, ZNF440, RAD51D, NCAPH, HBEGF, CDKN2C, CD226, NUP50,
ZCCHC8, PCGF3, DPY19L1P1, PDE3B, IRAK1BP1, SMC3, CDT1, MAPK14, HIRA, CLSPN, ITK, SSBP2, ING3, SH2D1A, CEP135, DEK, SLCO1A2, E2F2, ZNF682, TOX, OIP5, ARHGAP19, SLBP, GFI1, TACC3,
SLIT1, VPS13A, CDC7, DNAJC1, HMGN5, N4BP2L1, SCAF8, UBE2A, MS4A12, CD3E, USP6NL, PTGER2, UBE2B, MTM1, FOXN3, ZNHIT3, WTAP, RBM3, ZBTB35, RFC5, BAZ1A, ZNF562, GOLGA3, ZNF518A, STMN1,
THOC2, GRK3, ZNF177, OPRD1, RAD17, H3C4, PCMT1, TIMELESS, SHOX, NCAPD3, ASPM, PLK4, NCOR1, ANP32E, COPS3, LRRC40, ACOXL, CDC25C, PTP4A2, ZNF451, CD3G, SYNCRIP, NSD1, ZNF211, ZNF107,
SERTAD2, RAD51AP1, WDR47, ZNF268, ITGAE, TBCD, PSPC1, PTBP2, ABCA11P, MAD2L1, LHPP, DCAF1, PMS2P4, ARPP21, WT1, GIT2, CD2, PSMG2, MSH5, HELLS, NUCB2, ZBTB24, ZNF345, BCL11B, TOP2A,
ZNF264, RAP1GDS1, RAD51, UBR2, RACGAP1, SLC35A3, SOX4, MCM10, KLF13, CASP8AP2, MXD3, EWSR1, MAP3K5, SPAG5, SFRP5, AFF1, PRDM16, WDHD1, H3C2, HNRNPR, CHAF1A, FANCC, MRPL48, KIF22, AHCTF1,
EVL, NEIL3, CEP192, TRNAU1AP, PLEKHA1, CD3D, PECAM1, GRAP2, CD7, SNRPN, BCCIP, PPP2R5D, PARP8, ZNF10, MAP3K7, KIF20B, JADE3, SH3BGRL, ZNF45, PTPRC, DSCC1, DMXL1, MARF1, ZNF318, USP8,
ADA, SIRT1, PHC3, ZBTB44, PARP16, DNMT1, CCDC15, ZNF329, ZNF749, USP18, ERBIN, CCDC28A, DDX11, AGL, KIF2C, SETD1B, IRAK3, EP300, INTS7, GABPB2, LIMS2, PRPSAP1, GIMAP6

Low expression (332):
PRNP, NANS, DHX32, IL1B, AP3M2, GNS, LAPTM4A, LTBP3, ARL6IP1, GOLIM4, ASAH1, ACOT9, ZNF184, HSD17B1, ATP6V1A, MARCHF3, AHNAK, SPHAR, SMAD5, RIPK1, MSRA, TK1, SLC75A1, BCL2L2, SC5D,
TRIM13, STX3, SGMS1, SRSF8, CAPN2, ARPC4, CYP51A1, MEIS2, TSPAN31, STX7, ZBTB38, PRR7, APOBEC3C, OLAH, MORF4L2, ZSCAN9, SLC22A5, ATP5MC1, CD63, PADI2, TST, KLF4, AUP1, H4C3, SLC50A1,
ALDH1A3, TNFAIP6, RHBDF2, SWAP70, IQSEC2, ERF, PVT1, MSMO1, DPAGT1, MRPL17, ENDOD1, NOC3L, DSTN, MAPKAPK2, SGSH, ZNF276, PDGFB, RALB, ZSCAN12, VCL, ATOX1, ALDH3A2, MAST3, COTL1, FSTL3,
CACNA1C, CAST, ACSL1, ECI1, NSMF, SNX7, GAA, PSMB5, TMEM53, JOSD1, ALG3, RPL26L1, ITPR1, TSKS, TMEM177, RAB4A, DNAH7, PAM, VWA5A, CYP1B1, FZD1, TMEM45A, CHRNB2, PRDX1, PRKAR2A,
NCALD, AGPAT4, ETFA, COPS7A, FAM50A, KLF11, THBS3, TSPO, SLC35H1, SERTAD3, RAI14, EIF4G1, B9D1, SDC1, ARHGAP29, PEA15, CUL7, PTRH2, MARCKS, ZNF768, ZCCHC14, EPB41L1, TEAD4, NCDN, HIVEP1,
QTRT1, LHFPL2, LRRN3, ZNF35, TPD52L1, PATJ, CDK14, VHL, RIPK2, SLC25A22, MAPKAP1, MOGS, ANXA4, OTUB2, SREBF2, PRDX4, TFCP2, SLC39A1, SEC61A1, GYG1, NME1, LRP1, ATP1A1, NIT2, PON2,
TCEAL9, PRKAA2, SQLE, H2BC12, POLR3E, CHD7, WWC1, THADA, COPB2, SYNGR3, SCHIP1, TESK1, ACTG1, PLTP, THAP10, MMP7, WFS1, VGF, GGH, LIF, DOC2A, TM7SF2, NOTCH4, GPRC5B, PFKM,
SLC19A2, MT1F, RETSAT, TACSTD2, SIRPA, NPY1R, GCNT3, DPY19L1, PIP5K1B, MGST3, MANF, NUDCD3, FBXL7, DPYD, GRINA, GALNT1, RAB1A, TAGLN2, SLC39A14, CDC14B, PLEC, HOXB2, KIF5A, IFT57, TSEN34,
EHBP1, ATP2C1, NR2F2, EFNB1, EML3, TEX15, OCEL1, ENTPD7, BABAM2, PTGES2, ADGRG6, IDH1, PTK2, LY6E, CSF1, FKBP11, CA2, GOSR2, NAV2, NAGLU, CNTNAP3B, FPR3, CRB1, ARF3, PSEN2,
TDRD7, UBE2D4, SGCE, ASPH, SPATA20, SEC22B, CNTNAP1, RPH3A, SIGMAR1, PAWR, PDIA5, ARHGEF12, PLSCR4, PLOD3, AADAC, ARHGEF10L, ULK2, NDUFA8, METTL1, YOD1, STUB1, NOMO2, SPRR1B, MLH3, MBTPS2,
GP5, SPR, SPA17, DNAJB2, CDC42EP3, SETBP1, COX6A2, WDR55, CST3, RNH1, MAFF, ATP10D, GLB1L, FGFR2, RANBP17, H2BC12L, FASN, KLF10, PIR, GALNT11, ABCA2, ANKRD55, CORO1B, GRN, NOL6,
MAP3K19, UBB, TNFRSF12A, SEC62, HEATR1, CRIPT, DSG2, GSTT1, TRIM44, OR6A2, SERPINB1, FBN2, SSB, DHX34, AMIGO2, HOXB7, CAMSAP2, CALM1, CSTA, PDLIM5, PPAN, SLC25A24, TCP11L1, INHBA, EMP2,
SOWAHC, CALB1, ISG20L2, PHTF1, BMAL1, TFAP4, AKR1C2, PIP4K2C, FTL, ESRRA, CAPN15, MPST, L1TD1, PFN2, H2AJ, FLNC, RAB36, ENTR1, IL13RA1, PKNOX2, CARD10, TBC1D9, NR3C2, ENC1, DUSP1,
LMAN1L, CTSA, SEMA3C, SLC13A1, CDKN1A, CEACAM6, KCNJ16
